Organism: Homo sapiens
Source: Harmonizome dataset DisGeNET Gene-Disease Associations
Set type: disease
Association: gene-disease associations curated from genetic association studies
Measurement: genetic association by data aggregation from genome-wide association and other genetic association studies

Genes (116):
- CSF2 (colony stimulating factor 2)
- GUSB (glucuronidase beta)
- ACP2 (acid phosphatase 2, lysosomal)
- HYAL1 (hyaluronidase 1)
- TFRC (transferrin receptor)
- PDIA5 (protein disulfide isomerase family A member 5)
- COL2A1 (collagen type II alpha 1 chain)
- TSPO (translocator protein)
- CD34 (CD34 molecule)
- EGF (epidermal growth factor)
- APRT (adenine phosphoribosyltransferase)
- ALAS2 (5'-aminolevulinate synthase 2)
- P3H1 (prolyl 3-hydroxylase 1)
- CLOCK (clock circadian regulator)
- CTSK (cathepsin K)
- EXTL2 (exostosin like glycosyltransferase 2)
- TMPPE (transmembrane protein with metallophosphoesterase domain)
- FUT1 (fucosyltransferase 1 (H blood group))
- ABCB6 (ATP binding cassette subfamily B member 6 (LAN blood group))
- F9 (coagulation factor IX)
- TAPT1 (transmembrane anterior posterior transformation 1)
- COMP (cartilage oligomeric matrix protein)
- FMR1 (fragile X messenger ribonucleoprotein 1)
- CHRM3 (cholinergic receptor muscarinic 3)
- COL10A1 (collagen type X alpha 1 chain)
- ARMC9 (armadillo repeat containing 9)
- CAT (catalase)
- SLC26A1 (solute carrier family 26 member 1)
- CD38 (CD38 molecule)
- LPA (lipoprotein(a))
- MAP1LC3A (microtubule associated protein 1 light chain 3 alpha)
- EXTL3 (exostosin like glycosyltransferase 3)
- ST3GAL4 (ST3 beta-galactoside alpha-2,3-sialyltransferase 4)
- ADAMTS5 (ADAM metallopeptidase with thrombospondin type 1 motif 5)
- TP53 (tumor protein p53)
- VEGFA (vascular endothelial growth factor A)
- ITGAM (integrin subunit alpha M)
- SQSTM1 (sequestosome 1)
- GNS (glucosamine (N-acetyl)-6-sulfatase)
- PER1 (period circadian regulator 1)
- GLB1 (galactosidase beta 1)
- EXT1 (exostosin glycosyltransferase 1)
- PER2 (period circadian regulator 2)
- ACAN (aggrecan)
- SPAM1 (sperm adhesion molecule 1)
- OGA (O-GlcNAcase)
- HYAL2 (hyaluronidase 2)
- ATN1 (atrophin 1)
- BMAL2 (basic helix-loop-helix ARNT like 2)
- CHAT (choline O-acetyltransferase)
- TNMD (tenomodulin)
- IDUA (alpha-L-iduronidase)
- L1CAM (L1 cell adhesion molecule)
- NAGLU (N-acetyl-alpha-glucosaminidase)
- CTSB (cathepsin B)
- GOLGB1 (golgin B1)
- GALNS (galactosamine (N-acetyl)-6-sulfatase)
- IDS (iduronate 2-sulfatase)
- BMP4 (bone morphogenetic protein 4)
- INSR (insulin receptor)
- EGFR (epidermal growth factor receptor)
- LAMC2 (laminin subunit gamma 2)
- TH (tyrosine hydroxylase)
- ARSB (arylsulfatase B)
- FKBP14 (FKBP prolyl isomerase 14)
- FLNB (filamin B)
- NEK1 (NIMA related kinase 1)
- AFF2 (ALF transcription elongation factor 2)
- FGFR3 (fibroblast growth factor receptor 3)
- RPL10 (ribosomal protein L10)
- GNPTG (N-acetylglucosamine-1-phosphate transferase subunit gamma)
- ELF3 (E74 like ETS transcription factor 3)
- TFEB (transcription factor EB)
- SGSH (N-sulfoglucosamine sulfohydrolase)
- DPEP1 (dipeptidase 1)
- TRAPPC2 (trafficking protein particle complex subunit 2)
- ARSA (arylsulfatase A)
- SLC35G1 (solute carrier family 35 member G1)
- NT5E (5'-nucleotidase ecto)
- ST3GAL2 (ST3 beta-galactoside alpha-2,3-sialyltransferase 2)
- LGSN (lengsin, lens protein with glutamine synthetase domain)
- CD99 (CD99 molecule (Xg blood group))
- SLC13A1 (solute carrier family 13 member 1)
- SLC26A11 (solute carrier family 26 member 11)
- MPEG1 (macrophage expressed 1)
- TRAPPC2L (trafficking protein particle complex subunit 2L)
- SNCA (synuclein alpha)
- EXT2 (exostosin glycosyltransferase 2)
- LAMA5 (laminin subunit alpha 5)
- NME1 (NME/NM23 nucleoside diphosphate kinase 1)
- ACP5 (acid phosphatase 5, tartrate resistant)
- CCL2 (C-C motif chemokine ligand 2)
- CRTAP (cartilage associated protein)
- VPS33A (VPS33A core subunit of CORVET and HOPS complexes)
- CANX (calnexin)
- CYLD (CYLD lysine 63 deubiquitinase)
- GH1 (growth hormone 1)
- PGRMC1 (progesterone receptor membrane component 1)
- TRAPPC2B (trafficking protein particle complex subunit 2B)
- SLC26A2 (solute carrier family 26 member 2)
- OPRM1 (opioid receptor mu 1)
- DESI1 (desumoylating isopeptidase 1)
- PLXNA2 (plexin A2)
- ARSG (arylsulfatase G)
- NBN (nibrin)
- RPS27 (ribosomal protein S27)
- CD1D (CD1d molecule)
- ST3GAL1 (ST3 beta-galactoside alpha-2,3-sialyltransferase 1)
- SUMF1 (sulfatase modifying factor 1)
- HGSNAT (heparan-alpha-glucosaminide N-acetyltransferase)
- TTK (TTK protein kinase)
- TRPV4 (transient receptor potential cation channel subfamily V member 4)
- SHOX (SHOX homeobox)
- FOXG1 (forkhead box G1)
- PTPRC (protein tyrosine phosphatase receptor type C)
- ARSH (arylsulfatase family member H)

Gene set: Mucopolysaccharidosis
A lysosomal storage disease that involves he accumulation of glycosaminoglycans in the tissues and their excretion in the urine. (Human Disease Ontology, DOID_12798)
Link: https://www.disgenet.org/browser/0/1/0/C0023786
